# Kaposi's sarcoma

Organism: Xenopus laevis
Source: Alliance of Genome Resources disease annotations
Evidence codes: IEA electronic annotation

A connective tissue cancer that derives from lymphatic endothelium, and derives from spindle cells, results in formation of vascular channels that fill with blood cells, has material basis in Human herpesvirus 8 (Rhadinovirus humangamma8).

Associated genes (9):
- fgf2.S (fibroblast growth factor 2 S homeolog): implicated via orthology, IEA based on FGF2 (Hsa)
- fgfr2.S (fibroblast growth factor receptor 2 S homeolog): marker via orthology, IEA based on FGFR2 (Hsa)
- fgfr2.L (fibroblast growth factor receptor 2 L homeolog): marker via orthology, IEA based on FGFR2 (Hsa)
- il6.L (interleukin 6 L homeolog): implicated via orthology, IEA based on IL6 (Hsa)
- il6.S (interleukin 6 S homeolog): implicated via orthology, IEA based on IL6 (Hsa)
- bptf.L (bromodomain PHD finger transcription factor L homeolog): implicated via orthology, IEA based on BPTF (Hsa)
- bptf.S (bromodomain PHD finger transcription factor S homeolog): implicated via orthology, IEA based on BPTF (Hsa)
- fgf2.L (fibroblast growth factor 2 L homeolog): implicated via orthology, IEA based on FGF2 (Hsa)
- rac1.L (Rac family small GTPase 1 L homeolog): implicated via orthology, IEA based on RAC1 (Hsa)

Identifier: DOID:8632
Synonyms: Kaposi sarcoma; Kaposis sarcoma; multiple idiopathic pigmented hemangiosarcoma
Parent terms: is a sarcoma; is a connective tissue cancer; is a Herpesviridae Infections; is a Vascular Tissue Neoplasms
